# white fat cell differentiation

Organism: Rattus norvegicus
Source: Gene Ontology annotations
Aspect: biological process
Evidence codes: IEA electronic annotation; IEP expression pattern; ISO sequence orthology; ISS sequence or structural similarity

The process in which a relatively unspecialized cell acquires specialized features of a white adipocyte, an animal connective tissue cell involved in energy storage. White adipocytes have cytoplasmic lipids arranged in a unique vacuole.

Genes annotated directly (8):
- Pnpla3 (patatin like domain 3, 1-acylglycerol-3-phosphate O-acyltransferase): involved in, IEP PMID:19619606
- Ctbp2 (C-terminal binding protein 2): involved in, ISS; IEA; ISO
- Tle3 (TLE family member 3, transcriptional corepressor): involved in, ISS; ISO
- Ffar4 (free fatty acid receptor 4): involved in, ISS; IEA; ISO
- Per2 (period circadian regulator 2): involved in, ISS; ISO
- Sack1a (scaffolding CK1 anchoring protein A): involved in, IEA; ISO
- Ctbp1 (C-terminal binding protein 1): involved in, ISS; ISO
- Aacs (acetoacetyl-CoA synthetase): involved in, IEP PMID:16055091

Genes annotated directly: acts upstream of or within, ISO (10):
- Wfdc21 (WAP four-disulfide core domain 21)
- Pdgfra (platelet derived growth factor receptor alpha)
- Pparg (peroxisome proliferator-activated receptor gamma)
- Tbl1xr1 (TBL1X/Y related 1)
- Fgf10 (fibroblast growth factor 10)
- Fabp4 (fatty acid binding protein 4)
- Retreg1 (reticulophagy regulator 1)
- Snai2 (snail family transcriptional repressor 2)
- Scd (stearoyl-CoA desaturase)
- Ncor2 (nuclear receptor co-repressor 2)

Genes annotated directly: involved in, ISO (6):
Atf2, Creb5, Npr2, Prdm16, Sirt1, Zfp423

Identifier: GO:0050872
Synonyms: white adipocyte cell differentiation; white adipocyte differentiation
Parent terms: is a fat cell differentiation
